Organism: Mus musculus
Source: TFLink, small- and large-scale evidence (part 1 of 2)

Targets (3686):
1110004F10Rik, 1700018B08Rik, 1700064H15Rik, 1810049J17Rik, 1810062G17Rik, 2010315B03Rik, 2200002J24Rik, 2410002F23Rik, 2900026A02Rik, 4930507D05Rik, 4930524J08Rik, 4930535I16Rik, 4930558K02Rik, 4933406P04Rik, 4933424G06Rik, 4933427D14Rik, 4933430I17Rik, 6330409D20Rik, 6430548M08Rik, 6430550D23Rik, 9530068E07Rik, A330017A19Rik, A730049H05Rik, A730061H03Rik, A930004D18Rik,
A930033H14Rik, Aaas, Aacs, Aars2, Aarsd1, Aasdh, Aasdhppt, Abca17, Abca3, Abcb6, Abcc5, Abcd3, Abce1, Abcf3, Abcg2, Abcg4, Abhd16a, Abhd18, Abhd4, Abitram, Abr, Abraxas1, Abt1, Abtb1, Acaa1a,
Acaca, Acacb, Acad10, Acad11, Acads, Acadsb, Acap2, Acbd3, Acbd6, Accs, Accsl, Acin1, Acot13, Acp6, Acrbp, Acsl3, Acss1, Actb, Actg1, Actl6a, Actn1, Actn2, Actr1b, Actr3, Actr3b,
Acvr1, Acvr2b, Adam17, Adam9, Adamts1, Adamts10, Adamts14, Adamts6, Adamts8, Adap1, Adap2, Adarb1, Adat1, Adgre5, Adgrg5, Adgrv1, Adh5, Adnp, Adpgk, Adprs, Adra1a, Adrm1, Adsl, Afdn, Aff4,
Afg2a, Afg3l1, Agap1, Agap3, Agbl5, Agpat4, Agpat5, Ahnak2, Ahsa1, Ahsa2, AI987944, Aifm2, Airim, Ak1, Ak4, Ak6, Ak7, Ak8, Akap1, Akap10, Akap11, Akap8, Akap8l, Akap9, Akr1c13,
Aktip, Aldh16a1, Aldh3a2, Aldh4a1, Aldh7a1, Alg1, Alg12, Alg5, Alkbh3, Alpl, Als2, Ambra1, Amdhd1, Amdhd2, Amer3, Amfr, Amz1, Amz2, Anapc10, Anapc16, Angel2, Ank2, Ankfy1, Ankib1, Ankle1,
Ankle2, Ankmy2, Ankrd10, Ankrd12, Ankrd16, Ankrd24, Ankrd26, Ankrd29, Ankrd37, Ankzf1, Ano1, Anpep, Anxa2, Anxa4, Ap1ar, Ap1g1, Ap1m1, Ap1m2, Ap1s3, Ap2a1, Ap2a2, Ap2b1, Ap3b1, Ap3m1, Ap3s2,
Ap4e1, Ap5m1, Ap5z1, Apba1, Apbb1, Apbb3, Aph1a, Aph1c, Api5, Apmap, Apoo, Appl1, Appl2, Arf3, Arfgap1, Arfgap3, Arfip1, Arfrp1, Arglu1, Arhgap10, Arhgap12, Arhgap29, Arhgap35, Arhgap4, Arhgef2,
Arhgef4, Arhgef7, Arhgef9, Arid3c, Arid4a, Arid5a, Arih1, Arl1, Arl14ep, Arl15, Arl4a, Arl5b, Arl6ip1, Arl6ip4, Arl8a, Arl8b, Armc6, Armc7, Armc9, Arnt, Arnt2, Arpc1a, Arpc3, Arpc5, Arpc5l,
Arrdc3, Arv1, Arvcf, Asb15, Asb7, Ascl2, Asf1b, Ash2l, Asl, Asns, Asnsd1, Asph, Asphd2, Atad3a, Atat1, Ate1, Atf5, Atf7, Atf7ip, Atg101, Atg16l1, Atg4c, Atg9a, Atg9b, Atl3,
Atm, Atp12a, Atp1a4, Atp1b1, Atp23, Atp2b2, Atp5f1a, Atp5f1c, Atp5f1e, Atp5mc2, Atp5mf, Atp5pb, Atp5pd, Atp5pf, Atp5po, Atp6ap1, Atp6v0b, Atp6v0c, Atp6v1b2, Atp6v1d, Atp6v1h, Atp8b2, Atpsckmt, Atr, Atrnl1,
Atxn2, Atxn2l, AU041133, Auh, Aunip, Aup1, Aurka, Aurkaip1, Auts2, Azi2, B3galt4, B3galt5, B3glct, B4galnt3, B4galt3, B4galt7, B4gat1, Babam2, Bag4, Bag5, Bag6, Bak1, Banf1, Banp, Bap1,
Bbc3, Bbs12, Bbs5, Bbs9, BC034090, BC049762, Bcan, Bcap29, Bcas3, Bcat2, Bccip, Bckdk, Bcl6, Bcl7a, Bcl7b, Bclaf1, Bclaf3, Becn1, Bend7, Best1, Bhlhe41, Bicd1, Birc2, Bivm, Bloc1s1,
Bloc1s2, Bloc1s5, Bmp7, Bmp8a, Bmper, Bmpr1a, Bms1, Bola1, Boll, Borcs7, Bphl, Bpnt1, Bptf, Brap, Brca1, Brca2, Brcc3, Brd10, Brd4, Brinp2, Brme1, Brpf1, Bsdc1, Bsg, Bsn,
Btbd1, Btbd10, Btbd3, Btbd9, Bud23, Bzw1, Bzw2, C1d, C1qbp, C1ql4, C2cd3, Ca7, Caap1, Cab39, Cabcoco1, Cabp1, Cacna1a, Cacna1e, Cacna2d1, Cacng2, Cad, Cadm4, Cage1, Calb2, Calm1,
Calm2, Calm3, Camk2d, Camkk1, Camkmt, Camsap2, Capn15, Caprin1, Caprin2, Capza2, Carns1, Casc3, Casp9, Cast, Casz1, Catsper2, Cbll1, Cby1, Cc2d1a, Ccar2, Ccdc106, Ccdc107, Ccdc126, Ccdc138, Ccdc146,
Ccdc148, Ccdc15, Ccdc157, Ccdc159, Ccdc160, Ccdc171, Ccdc18, Ccdc25, Ccdc30, Ccdc38, Ccdc40, Ccdc57, Ccdc61, Ccdc73, Ccdc74a, Ccdc85b, Ccdc88a, Ccdc9, Ccdc90b, Ccdc92, Ccdc97, Ccl25, Ccnb2, Ccnd3, Ccne1,
Ccnf, Ccnh, Ccnj, Ccnl1, Ccnt2, Ccpg1, Cct5, Cct6b, Cct8, Cd164, Cd164l2, Cd7, Cd83, Cdadc1, Cdan1, Cdc123, Cdc20, Cdc26, Cdc40, Cdc50a, Cdc6, Cdc7, Cdc73, Cdca2, Cdca5,
Cdca8, Cdh16, Cdh23, Cdipt, Cdiptos, Cdk10, Cdk11b, Cdk12, Cdk4, Cdk5rap1, Cdk5rap3, Cdk8, Cdk9, Cdkl3, Cdkn2aip, Cdkn3, Cds1, Cds2, Cdv3, Cdx1, Cebpz, Cebpzos, Celf1, Celsr3, Cenpn,
Cenpo, Cenps, Cenpt, Cenpu, Cenpw, Cep104, Cep120, Cep126, Cep162, Cep170, Cep19, Cep250, Cep290, Cep70, Cep72, Cep83, Cep85, Cep95, Cept1, Ces4a, Cetn2, Cetn4, Cfap119, Cfap126, Cfap157,
Cfap263, Cfap298, Cfap299, Cfap300, Cfap69, Cfap97, Cfdp1, Cfl2, Cgas, Cggbp1, Cgrrf1, Chadl, Chchd2, Chchd5, Chchd6, Chchd7, Chd3, Chd5, Cherp, Chfr, Chga, Chid1, Chit1, Chmp1a, Chmp3,
Chmp7, Chordc1, Chp1, Chpt1, Chrna10, Chrna7, Chst2, Chst5, Chsy1, Chtf18, Chtf8, Chtop, Chuk, Ciao3, Ciapin1, Ciart, Cic, Cilk1, Cimip5, Cirbp, Cisd3, Cish, Cit, Ciz1, Ckmt1,
Cks2, Clasrp, Clcc1, Clcn3, Clcn4, Clcn6, Clcn7, Cldn10, Cldn12, Clec18a, Clec4g, Clhc1, Clk4, Clock, Clspn, Clstn3, Cltb, Clu, Clvs2, Cmas, Cmc2, Cmc4, Cmip, Cmpk1, Cmtr1,
Cmtr2, Cnbd2, Cnbp, Cnep1r1, Cngb1, Cnih2, Cnih4, Cnksr1, Cnnm3, Cnnm4, Cnot11, Cnot2, Cnr1, Cntln, Cntnap5a, Coa4, Coa5, Coa8, Coasy, Cog2, Cog5, Cog6, Cog8, Coil, Col11a2,
Col26a1, Colq, Commd1, Commd10, Commd1b, Commd2, Commd5, Commd6, Comtd1, Cop1, Copa, Cope, Cops6, Cops7b, Cops8, Coq10b, Coq2, Coq3, Coq6, Coq8a, Coq9, Cox19, Cox5a, Cox6c, Coxfa4,
Coxfa4l3, Cpe, Cplane1, Cpsf1, Cpsf6, Cracdl, Cracr2b, Crat, Crbn, Creb3l4, Crebl2, Crebzf, Creg1, Creld2, Crem, Crip1, Cript, Crkl, Crlf3, Crmp1, Crtc1, Crtc2, Cry2, Cryz, Cryzl2,
Cse1l, Csf2ra, Csnk1a1, Csnk1d, Csnk1e, Csnk2b, Cspg5, Cspp1, Csrnp2, Ctcfl, Ctdsp2, Cth, Ctnna1, Ctnnb1, Ctns, Ctsf, Ctsh, Cttnbp2nl, Cuedc1, Cul2, Cul4a, Cul5, Cul9, Cwc15, Cyb561d1,
Cyb5b, Cyb5d2, Cyb5r1, Cyp1a1, Cyp20a1, Cyp27a1, Cyp2u1, Cyp4f16, Cyp4x1, Cyp51, Cyth3, Czib, D330020A13Rik, D430041D05Rik, D5Ertd579e, D8Ertd738e, Dact2, Dad1, Dalrd3, Dap3, Dapk2, Dapk3, Dazap1, Dazap2, Dbf4,
Dbp, Dbr1, Dcaf10, Dcaf11, Dcaf13, Dcaf17, Dcaf6, Dcaf8, Dcakd, Dcbld1, Dcdc2a, Dcdc2c, Dclk1, Dcp1a, Dcph1, Dcps, Dctn1, Dctn5, Dcun1d2, Dcxr, Dda1, Ddhd1, Ddi2, Ddit4, Ddost,
Ddr1, Ddrgk1, Ddx10, Ddx17, Ddx18, Ddx19a, Ddx19b, Ddx20, Ddx21, Ddx23, Ddx25, Ddx27, Ddx39a, Ddx3x, Ddx46, Ddx49, Ddx50, Ddx51, Ddx55, Ddx56, Deaf1, Dedd, Def8, Degs1, Dennd1b,
Dennd2c, Dennd3, Dennd4c, Dennd6a, Depdc1b, Deptor, Derpc, Desi1, Dffb, Dgat1, Dgat2, Dgcr2, Dgcr6, Dgkg, Dguok, Dhdds, Dhdh, Dhodh, Dhrs11, Dhx15, Dhx30, Dhx33, Dhx38, Dhx9, Dip2c,
Dis3l, Disp2, Disp3, Dixdc1, Dkc1, Dlat, Dlg5, Dlgap4, Dlk1, Dll1, Dlx1, Dmac2l, Dmap1, Dmpk, Dna2, Dnaaf10, Dnah9, Dnai1, Dnaja2, Dnajb4, Dnajb6, Dnajc11, Dnajc15, Dnajc19, Dnajc2,
Dnajc24, Dnajc25, Dnajc27, Dnajc30, Dnajc5, Dnase2a, Dnm1, Dnm2, Dnmt1, Dnmt3l, Dock3, Dock7, Donson, Dpagt1, Dph2, Dph3, Dph7, Dpp8, Dppa5a, Dpy19l4, Dpysl3, Dram1, Dram2, Draxin, Drc10,
Drc3, Drg1, Drg2, Drosha, Dscc1, Dsn1, Dsp, Dst, Dstyk, Dtwd1, Dtx2, Dtymk, Dus1l, Dus2, Dus4l, Dusp10, Dusp11, Dusp12, Dusp28, Dusp7, Dusp8, Dux, Dync1i2, Dync1li1, Dync1li2,
Dync2li1, Dynll1, Dynll2, Dynlrb2, Dynlt1, Dynlt2b, Dynlt5, Dyrk1b, Dzip3, E130116L18Rik, E2f2, E2f3, E2f6, E2f7, Eapp, Ears2, Ebf1, Ecd, Ecel1, Echdc1, Ecm1, Edc3, Edc4, Edem3, Edrf1,
Eef1a1, Eef1akmt1, Eef1akmt2, Eef1akmt3, Eef1b2, Eef1d, Eef2k, Eef2kmt, Efcab7, Efl1, Efna1, Egflam, Egr1, Ehbp1, Ehd1, Ei24, Eid1, Eid2, Eif2a, Eif2ak3, Eif2ak4, Eif2b1, Eif2b3, Eif2b4, Eif2d,
Eif3l, Eif3m, Eif4a2, Eif4ebp2, Eif4g2, Eif5b, Elavl2, Elf1, Elf3, Ell, Elmo2, Elmod2, Eloa, Elovl4, Elovl5, Elp6, Emc8, Emid1, Eml1, Eml4, Enah, Engase, Eno1, Eno2, Enoph1,
Entpd6, Entrep2, Entrep3, Epb41l4a, Epb41l4b, Epb41l5, Epb42, Epc2, Epha7, Ephb2, Ephb4, Ephx1, Epm2a, Epm2aip1, Epn1, Epo, Eprs1, Eral1, Erc1, Ercc4, Ercc6, Erg28, Ergic3, Eri2, Erlec1,
Erlin1, Ermp1, Erp29, Erp44, Esd, Esf1, Espl1, Espn, Esr1, Esrrb, Etfbkmt, Etfdh, Etl4, Ets2, Etv4, Etv6, Exd1, Exo1, Exo5, Exoc1l, Exoc3, Exoc5, Exoc6b, Exosc1, Exosc3,
Exosc4, Exosc8, Ext2, Extl2, Fa2h, Fadd, Faf1, Fahd2a, Faim, Fam120a, Fam135a, Fam13b, Fam149b, Fam161b, Fam171b, Fam181b, Fam216a, Fam217b, Fam219a, Fam219b, Fam221a, Fam227a, Fam227b, Fam229b, Fam241b,
Fam50a, Fam53a, Fam53c, Fam76b, Fam8a1, Fam90a1b, Fan1, Fancc, Fance, Fancf, Fancm, Far1, Farsa, Fastkd1, Fastkd3, Fau, Fbh1, Fbl, Fblim1, Fbrsl1, Fbxl13, Fbxl18, Fbxl21, Fbxl3, Fbxl5,
Fbxl8, Fbxo17, Fbxo21, Fbxo22, Fbxo25, Fbxo27, Fbxo28, Fbxo31, Fbxo33, Fbxo36, Fbxo43, Fbxo45, Fbxo48, Fbxo5, Fbxw11, Fbxw2, Fbxw4, Fbxw8, Fbxw9, Fcgr4, Fcho1, Fdft1, Fdps, Fdx2, Fdxacb1,
Fem1b, Fen1, Fgf14, Fgf18, Fgf8, Fgfr1op2, Fgfrl1, Fgl2, Fh1, Fhdc1, Fhip1b, Fhl4, Fhod1, Fhod3, Fign, Fitm2, Fkbp10, Fkbp15, Fkbp1a, Fkbp4, Fkbp5, Flcn, Flot1, Flot2, Flywch1,
Fmn2, Fmnl3, Fnbp1, Focad, Foxf1, Foxj3, Foxred1, Fpgs, Fra10ac1, Frg2f1, Frmd4a, Frmd8, Frs3, Fsd1, Fubp1, Fuom, Fxr2, Fyco1, Fyttd1, Fzd3, G2e3, G3bp1, G6pc3, Gaa, Gabarap,
Gabpa, Gabpb2, Gadd45b, Gak, Gal, Galns, Galnt10, Galnt11, Galnt13, Galnt2, Galp, Galr2, Galt, Gan, Gapdh, Gar1, Garre1, Gas2, Gas2l1, Gatad2a, Gatm, Gba2, Gcc2, Gcdh, Gck,
Gcsh, Gdap2, Gde1, Gdf9, Gdi2, Gemin7, Get1, Get3, Gfer, Gfi1b, Gfm2, Gfod2, Gfpt1, Gfpt2, Gfra2, Ggact, Ggct, Ggcx, Ggh, Ggnbp1, Ggt1, Gin1, Gins1, Gins2, Gins3,
Gipc2, Gipc3, Git1, Gjb6, Gjc1, Gk5, Glb1l, Gle1, Gli2, Glmn, Glod4, Glp1r, Glrx5, Gls, Gls2, Glt1d1, Glul, Gm10190, Gm10308, Gm10644, Gm10699, Gm10715, Gm10717, Gm10719, Gm10720,
Gm10722, Gm10801, Gm11149, Gm11168, Gm12117, Gm15446, Gm15517, Gm17535, Gm19345, Gm20390, Gm20422, Gm20449, Gm20503, Gm20518, Gm20661, Gm20715, Gm21738, Gm21981, Gm21992, Gm26620, Gm26938, Gm26965, Gm27021, Gm28043, Gm28047,
Gm28051, Gm29427, Gm2a, Gm37988, Gm43720, Gm43738, Gm49486, Gm5113, Gm5134, Gm5617, Gm6658, Gm6871, Gm7008, Gm9776, Gm9903, Gm9949, Gmeb2, Gmip, Gnai3, Gnb2, Gne, Gng10, Gng12, Gng5, Gnl2,
Gnl3, Gnpat, Golga1, Golga4, Golga5, Golgb1, Golm2, Golph3l, Gon7, Gorasp2, Gosr2, Got2, Gpalpp1, Gpam, Gpank1, Gpatch8, Gpbp1l1, Gpc2, Gpc5, Gphn, Gpi1, Gpn3, Gpr107, Gpr108, Gpr139,
Gpr160, Gpr176, Gpr27, Gpr68, Gpr75, Gpr85, Gps2, Gramd1a, Gramd2a, Grb10, Grb7, Grcc10, Grhpr, Grid2ip, Grin1, Grina, Grsf1, Grwd1, Gsk3a, Gsk3b, Gsn, Gstcd, Gsto2, Gstp1, Gstt1,
Gstz1, Gtf2a1, Gtf2a2, Gtf2b, Gtf2e2, Gtf2h1, Gtf2h3, Gtf2i, Gtf2ird1, Gtf3c3, Gtf3c6, Gtpbp10, Gucd1, Gucy1a2, Guf1, Gxylt2, H1f1, H1f2, H1f3, H2-T13, H2-T24, H2ac11, H2ac13, H2ac22, H2ac23,
H2ac4, H2ac6, H2ac7, H2ac8, H2ax, H2az1, H2bc18, H2bc7, H3-3a, H3c1, H3c2, H4c1, Hars2, Haspin, Haus4, Haus8, Hax1, Hcfc2, Hddc2, Hdgfl2, Hdhd2, Hdlbp, Heatr1, Heatr3, Heatr5b,
Hebp2, Heg1, Hemk1, Henmt1, Herpud1, Hes1, Hexd, Hey2, Hfm1, Hhip, Hibadh, Hinfp, Hip1, Hira, Hirip3, Hist1h2ap, Hjurp, Hk2, Hmbox1, Hmbs, Hmces, Hmg20b, Hmga1, Hmgb1, Hmgcl,
Hmgcr, Hmgn1, Hmgxb3, Hmmr, Hnf1b, Hnf4a, Hnrnpa2b1, Hnrnpd, Hnrnpdl, Hnrnph1, Hnrnph3, Hnrnpl, Hnrnpr, Hnrnpu, Homer3, Hook1, Hoxd8, Hpf1, Hpn, Hps4, Hps5, Hras, Hsbp1, Hsd11b2, Hsd17b10,
Hsd17b4, Hsdl1, Hsp90aa1, Hspa5, Hspa8, Hspa9, Hspe1, Hspg2, Hsph1, Htr4, Htra2, Hus1, Hvcn1, Hycc1, Hykk, Hyls1, Hyou1, Iah1, Iars1, Iba57, Ibtk, Ica1l, Ice2, Icmt, Id1,
Idh1, Idi1, Idnk, Ido1, Idua, Ier3ip1, Ifi30, Ifrd1, Ifrd2, Ift140, Ift172, Ift20, Ift46, Ift52, Ift56, Ift74, Iftap, Igf2bp1, Igfbp2, Igfbp7, Ighmbp2, Igsf9, Ikbke, Ikzf2, Ikzf3,
Ikzf5, Il1r2, Il4i1, Ilkap, Immp2l, Immt, Impa1, Inf2, Ing1, Ing2, Ing5, Inip, Ino80d, Inpp5e, Inpp5f, Inpp5k, Insig1, Insm2, Insyn1, Ints10, Ints12, Ints13, Ints14, Ints4, Ints5,
Ints9, Invs, Ip6k2, Ipo13, Ipo5, Ipo9, Iqank1, Iqcc, Iqce, Iqsec1, Iqsec3, Irak1bp1, Irak2, Irak3, Irf1, Irf2bp1, Irf5, Irf7, Irf8, Irs2, Iscu, Ism2, Isoc2a, Ist1, Itga10,
Itga11, Itgb3bp, Itgb4, Itln1, Itpr2, Itprip, Jade1, Jak3, Jakmip1, Jakmip3, Jarid2, Jkamp, Jmjd4, Josd2, Jpt1, Jpt2, Jtb, Junb, Jup, Kalrn, Kank2, Kansl1, Kansl2, Kansl3, Kat6b,
Katnal1, Katnbl1, Kazald1, Kbtbd11, Kbtbd12, Kbtbd3, Kbtbd4, Kbtbd6, Kbtbd7, Kcnc2, Kcnip4, Kcnk5, Kcnmb4, Kcnt2, Kcp, Kctd10, Kctd12, Kctd18, Kctd2, Kctd7, Kctd9, Kdelr2, Kdg4, Kdm1a, Kdm2b,
Kdm4d, Kdm5a, Kdm5b, Kiaa0100, Kiaa0895, Kif11, Kif17, Kif1b, Kif21b, Kif24, Kif2a, Kif2c, Kif3a, Kif5c, Kif9, Kifap3, Kifc5b, Kin, Klc3, Klf10, Klf2, Klf7, Klhdc4, Klhl11, Klhl18,
Klhl2, Klhl20, Klhl22, Klhl36, Klhl8, Klhl9, Klk10, Kmt2e, Kmt5a, Kmt5b, Knl1, Kpna2, Kpna7, Kpnb1, Kptn, Kremen2, Krit1, Krr1, Krtap29-1, Ksr2, Kxd1, Kyat1, Kyat3, L1td1, L2hgdh,
Lag3, Lamc2, Lamp1, Lap3, Laptm4a, Larp1b, Larp4, Larp4b, Lats1, Lbr, Lca5l, Lcmt2, Lcp1, Ldlrad3, Lepr, Letm1, Letmd1, Lgr6, Lhfpl3, Lhx6, Lias, Lig1, Limk2, Lin9, Lipe,
Lipt2, Lix1, Lmbrd1, Lmf2, Lmln, Lmtk2, Lnpep, Lonrf1, Lonrf2, Loxl1, Lpar1, Lpar5, Lpcat2, Lpcat4, Lrba, Lrfn5, Lrig1, Lrp10, Lrp11, Lrpap1, Lrr1, Lrrc1, Lrrc24, Lrrc40, Lrrc41,
Lrrc47, Lrrc51, Lrrc56, Lrrc59, Lrrc63, Lrrc75b, Lrrc8a, Lrrfip1, Lsamp, Lsm1, Lsm10, Lsm14a, Lsm14b, Lsm2, Lsm5, Lsm6, Lsm8, Ltv1, Luc7l, Ly6g6d, Ly96, Lyar, Lypla1, Lypla2, Lyplal1,
Lyrm2, Lyrm4, Lyrm7, Lysmd3, Lyzl4, Lzic, Lztfl1, Lztr1, M6pr, Macf1, Macroh2a1, Mad1l1, Mad2l1, Mad2l1bp, Mad2l2, Maf1, Maff, Mall, Malt1, Maml1, Mamstr, Man1b1, Man2c1, Manba, Manf,
Map1lc3a, Map1lc3b, Map3k12, Map3k3, Map3k5, Mapda, Mapk1ip1l, Mapk3, Mapk6, Mapk8ip1, Mapk8ip3, Mapk9, Mapkap1, Mapkbp1, Mapre1, Mapre2, Marchf4, Marchf8, Marveld2, Mast1, Mast3, Mat2a, Matcap1, Matr3, Mbip,
Mc1r, Mcat, Mcc, Mcm10, Mcm3ap, Mcm4, Mcm6, Mcph1, Mdfic, Mdh2, Mdm4, Meaf6, Mecr, Med17, Med21, Med28, Med29, Med31, Med4, Med7, Mef2b, Megf10, Megf9, Meiob, Meis2,
Mepce, Mesd, Metap1, Metrnl, Mettl1, Mettl17, Mettl18, Mettl22, Mettl24, Mettl26, Mettl4, Mettl8, Mettl9, Mex3d, Mfap1a, Mfap1b, Mff, Mfn1, Mfsd1, Mfsd11, Mfsd8, Mga, Mgat4a, Mgat4f, Mgat5,
Mgrn1, Mia3, Mib1, Mib2, Micos13, Micu2, Mief2, Mien1, Mims1, Minar1, Mindy2, Mink1, Mipep, Mipol1, Mkrn2, Mks1, Mlec, Mlh1, Mllt10, Mmaa, Mmab, Mmp9, Mms22l, Mn1, Mnat1,
Mnd1, Mnt, Mob1a, Mob1b, Morc2a, Morf4l1, Morn1, Morn4, Morn5, Mosmo, Mospd3, Mov10l1, Mpc2, Mpnd, Mpv17l, Mpv17l2, Mpz, Mpzl1, Mri1, Mrm1, Mrm2, Mrm3, Mroh2a, Mroh5, Mroh7,
Mrpl1, Mrpl10, Mrpl12, Mrpl15, Mrpl18, Mrpl20, Mrpl21, Mrpl22, Mrpl3, Mrpl32, Mrpl34, Mrpl39, Mrpl40, Mrpl42, Mrpl43, Mrpl44, Mrpl48, Mrpl49, Mrpl51, Mrpl55, Mrpl58, Mrpl9, Mrps14, Mrps15, Mrps16,
Mrps17, Mrps18b, Mrps2, Mrps23, Mrps28, Mrps31, Mrs2, Mrtfb, Msantd2, Msh2, Msh3, Msh4, Msl2, Mst1r, Msto1, Mtch1, Mtch2, Mtcl2, Mtco2, Mtcp1, Mterf3, Mterf4, Mtf1, Mtf2, Mtfr1

Transcription factor: Elob (elongin B)
